Organism: Mus musculus
Source: miEAA, miRWalk GO mature

microRNAs (16):
- mmu-miR-223-3p
- mmu-miR-425-5p
- mmu-miR-301b-3p
- mmu-miR-24-3p
- mmu-miR-7b-5p
- mmu-miR-222-3p
- mmu-miR-494-3p
- mmu-miR-142a-3p
- mmu-miR-9-5p
- mmu-miR-375-3p
- mmu-miR-23b-3p
- mmu-miR-219a-5p
- mmu-miR-221-3p
- mmu-miR-340-5p
- mmu-miR-149-5p
- mmu-miR-155-5p

microRNA set: GO0042517 positive regulation of tyrosine phosphorylation of stat3 protein
